# 7-methylguanosine

Organism: Homo sapiens
Source: DSigDB
Evidence: text mining of abstracts

Genes named with it (1):
- EIF4A1 (eukaryotic translation initiation factor 4A1): PMID 21650456, 22589334, 24763507, 24360278, 22467875, 22467875
